Gene list: regulation of apoptotic process
Species: Homo sapiens
Database: Harmonizome dataset GO Biological Process Annotations 2023
Description: Any process that modulates the occurrence or rate of cell death by apoptotic process. (Gene Ontology, GO_0042981)
Link: http://amigo.geneontology.org/amigo/term/GO_0042981
Set type: biological process
Association: gene-biological process associations from curated gene annotations
Measurement: association by literature curation

Genes (706):
AATF, ABL1, ABL2, ACER2, ACTB, ACTL6A, ACTN1, ACTN2, ACTN3, ACTN4, ACVR1C, ADAMTSL4, AGT, AHI1, AIFM1, AIFM2, AKT1, AKT1S1, AKT2, ALB, ALK, ALPK2, AMH, ANGPT1, ANGPT4,
ANGPTL4, ANKLE2, ANKRD1, ANKRD13C, ANO6, ANP32A, ANP32B, ANP32CP, ANP32E, ANXA1, ANXA4, ANXA5, APAF1, APBB1, APC, APEX1, API5, APIP, AQP1, ARAF, AREL1, ARF4, ARHGAP21, ARHGDIA, ARHGEF7,
ARL6IP1, ARL6IP5, ASCL1, ASNS, ATAD3A, ATF4, ATF5, ATF6, ATG7, ATM, ATP13A2, AVEN, AVP, AXL, AZU1, BABAM2, BAD, BAG1, BAG3, BAG4, BAK1, BARD1, BAX, BCAR1, BCL10,
BCL2, BCL2A1, BCL2L1, BCL2L10, BCL2L11, BCL2L2, BCL3, BCL6, BCLAF1, BEX1, BFAR, BID, BIK, BIN1, BIRC2, BIRC3, BIRC5, BIRC6, BIRC7, BIRC8, BMF, BMP2, BMP4, BNIP1, BNIP2,
BNIP3, BNIP3L, BOK, BRAF, BRD8, BRMS1, C1QBP, C3orf38, C8orf17, CALHM2, CALR, CAPN3, CARD14, CASP2, CASP3, CASP6, CASP8, CASP9, CAT, CBL, CBX4, CCAR1, CCAR2, CCND2, CCNL2,
CD27, CD28, CD38, CD3E, CD40LG, CD44, CD74, CDK1, CDK5, CEACAM5, CFL1, CFLAR, CIAPIN1, CIB1, CIDEA, CIDEB, CIDEC, CITED1, CITED2, CLEC5A, CLIP3, CLN3, CLU, COMP, COPS5,
CRADD, CRIPTO, CRYAA, CRYAB, CSRNP3, CTLA4, CTNNB1, CTNNBL1, CTSB, CTSD, CTSH, CX3CL1, CXCL10, CYP1B1, DAB2, DAB2IP, DAPK1, DAPK2, DAPK3, DCUN1D3, DDAH2, DDRGK1, DDX20, DDX3X, DDX42,
DFFA, DHCR24, DHRS2, DIABLO, DKK1, DKKL1, DMAP1, DNAJA1, DNAJA3, DNAJC3, DNM1L, DNM2, DPEP1, DSTYK, DUSP6, DYNAP, E2F1, ECT2, EEF1E1, EGFR, EGLN2, EGLN3, EGR1, EGR3, EMILIN1,
EMILIN2, EP400, EPC1, EPC2, ERBB2, ERBB3, ERBB4, ERCC3, ERCC5, ETFA, EVI2B, FABP1, FADD, FAF1, FAIM2, FAM162A, FANK1, FAS, FASLG, FATE1, FBXO10, FBXO11, FCMR, FFAR4, FHL2,
FIGNL1, FKBP8, FLCN, FLNA, FLT3, FLT4, FMN2, FOXA1, FOXE3, FOXL2, FOXO1, FOXO3, FRZB, FSTL1, FXN, FYN, FZD9, GADD45A, GADD45B, GADD45G, GAS1, GAS6, GATA1, GATA6, GCG,
GCLC, GDNF, GHRL, GLO1, GLS2, GOLPH3, GPER1, GPLD1, GREM1, GRID2, GRK5, GRM4, GSK3B, GSTP1, GZMA, HAX1, HCK, HDAC1, HDAC2, HDAC3, HGF, HIGD1A, HIGD2A, HIP1, HIP1R,
HIPK3, HMGA2, HMGB1, HMGN5, HNRNPK, HOXA5, HPN, HRK, HS1BP3, HSP90AA1, HSP90B1, HSPA1A, HSPA1B, HSPA5, HSPA9, HSPB1, HSPD1, HTATIP2, HTR2B, HTRA1, HTRA2, HTRA4, HTT, HYPK, IAPP,
IER3, IER3IP1, IFI6, IFIT2, IFIT3, IFT57, IGF1, IGF1R, IGF2BP1, IGFBP3, IKZF3, IL10, IL2, IL2RB, IL31RA, IL4, IL6, IL6ST, IL7, ING3, ING4, ING5, IP6K2, IRF3, IRF5,
ITCH, ITGA6, ITGB1, JAK3, JMY, JUN, KAT5, KCNMA1, KDR, KHDC3L, KIF14, KLF11, KLHL20, KNG1, KRT18, LACRT, LATS1, LATS2, LCMT1, LEF1, LGALS1, LGALS2, LILRB1, LRP2, LRP8,
LSM8, LTF, LTK, MAD2L1, MAGEA4, MAGED1, MALT1, MAP3K10, MAP3K11, MAP3K20, MAP3K5, MAP4K4, MAPK8, MAPK8IP3, MAPKAP1, MBTD1, MCL1, MCM2, MDM2, MEAF6, MED1, MEF2C, MELK, MGMT, MIEN1,
MLLT11, MLST8, MMP9, MNDA, MOAP1, MORF4L1, MORF4L2, MPO, MRE11, MRGBP, MT3, MTCH1, MTCH2, MTDH, MTOR, MYC, MYDGF, MYO18A, NAA15, NAA16, NAA35, NAE1, NAIP, NAT8B, NCKAP1L,
NEURL1, NEUROD1, NF1, NF2, NFKB1, NIBAN2, NKX2-5, NKX2-6, NLRC4, NLRP2B, NME1, NME2, NME2P1, NOL3, NOP53, NOTCH2, NPM1, NR1H4, NRG1, NSMF, NTF3, NTRK1, NTSR1, NUAK2, NUGGC,
NUP62, NUPR1, OLFM1, OLFM4, OMA1, OPA1, OPN3, OSGIN1, OXSR1, PA2G4, PAGE4, PAK2, PANO1, PARK7, PAWR, PAX2, PAX7, PAX8, PCID2, PCSK9, PDCD10, PDCD2, PDCD5, PDPN, PHB1,
PHB2, PHIP, PHLDA1, PHLDA3, PHLPP1, PIDD1, PIK3R1, PIM1, PIM2, PIM3, PINK1, PIP5KL1, PKHD1, PLAUR, PLEKHN1, PLK1, PLK2, PLK3, PLK5, PLSCR3, PMAIP1, PNMA1, PNMA2, PNMA3, PNMA5,
POU3F3, POU4F1, PPIA, PPID, PPIF, PPT1, PRAME, PRAP1, PRDM9, PRDX2, PRDX3, PRDX5, PRELID1, PRKAA1, PRKAA2, PRKCI, PRKDC, PRKN, PRLR, PRMT2, PROC, PROK2, PRR5, PRR7, PSEN1,
PSEN2, PSMD10, PTK2, PTK2B, PTMA, PTMS, PTPA, PTPN6, PXT1, PYCARD, QRICH1, RACK1, RAF1, RARG, RASA1, RASSF2, RBM25, RBM5, RELA, REST, RFPL1, RHBDD1, RHOB, RICTOR, RIPK1,
RIPK3, RNF122, RNF144B, RNF157, RNPS1, RPL10, RPS3, RPS3A, RPS6, RPS6KA1, RPS6KA2, RPS6KA3, RPS6KB1, RRP1B, RSL1D1, RTKN, RTN4, RUVBL1, RUVBL2, RYBP, SAP18, SAV1, SCIN, SCRIB, SCX,
SEMA4D, SEPTIN4, SERPINB9, SETX, SFRP1, SFRP2, SFRP4, SGK1, SH3RF1, SH3RF2, SHC1, SHH, SHQ1, SIAH1, SIAH2, SIGMAR1, SIRT1, SIX4, SKP2, SLC27A4, SLC6A2, SLIT2, SMAD5, SMAD6, SMPD1,
SNCA, SOCS2, SOCS3, SOD1, SON, SOX4, SOX8, SOX9, SPDEF, SPHK1, SPHK2, SPRY2, SPTLC1, SQSTM1, SRC, STAT1, STIL, STK17A, STK17B, STK26, STK3, STK4, STPG1, STYK1, SUPV3L1,
TAF9, TAF9B, TARDBP, TAX1BP1, TBX3, TCIM, TCL1A, TCTN3, TEK, TENT5B, TFAP2A, TFAP2B, TFAP4, TFPT, TFRC, TGFB3, TGM2, THBS1, THOC6, TJP1, TMBIM4, TMBIM6, TMEM14A, TMIGD1, TNF,
TNFAIP8, TNFRSF10A, TNFRSF10B, TNFRSF10C, TNFRSF10D, TNFRSF12A, TNFRSF25, TNFRSF6B, TNFRSF8, TNFSF10, TNFSF18, TNFSF9, TOMM70, TOP2A, TOX3, TP53, TPT1, TRADD, TRAF2, TRIAP1, TRIM2, TRIM24, TRIM35, TRRAP, TSC22D1,
TSLP, TXNDC5, UBB, UBD, UBE2Z, UFM1, UNC13B, USP17L1, USP17L11, USP17L12, USP17L13, USP17L15, USP17L17, USP17L18, USP17L19, USP17L2, USP17L20, USP17L21, USP17L22, USP17L24, USP17L3, USP17L4, USP17L5, USP17L6P, USP17L7,
USP17L8, USP27X, USP36, USP42, USP47, UTP11, VCP, VDAC1, VEGFA, VHL, VIP, VPS72, VTCN1, WDR73, WFS1, WNK3, WNT1, WNT10B, WNT5A, WT1, XBP1, XIAP, YEATS4, YME1L1, YWHAZ,
ZBTB7A, ZFAND6, ZNF16, ZNF268, ZNF622, ZNF830
